Organism: Homo sapiens
Source: miEAA, GO Annotations indirect mature

microRNAs (298):
hsa-miR-4716-3p hsa-miR-6845-3p hsa-miR-561-5p hsa-miR-4717-3p hsa-miR-25-3p hsa-miR-603 hsa-miR-98-5p hsa-miR-3183 hsa-miR-30c-5p hsa-miR-93-3p hsa-miR-335-5p hsa-miR-106b-5p hsa-miR-6734-5p hsa-miR-7113-3p hsa-miR-6720-5p hsa-miR-376c-5p hsa-miR-1324 hsa-miR-4683 hsa-miR-1238-3p hsa-miR-202-3p hsa-miR-1207-5p hsa-miR-548x-3p hsa-miR-5189-3p hsa-miR-1914-3p hsa-miR-6860
hsa-miR-5197-3p hsa-miR-511-5p hsa-miR-124-3p hsa-miR-4685-3p hsa-miR-1587 hsa-miR-548ae-3p hsa-miR-503-3p hsa-miR-4325 hsa-miR-27a-3p hsa-miR-3663-5p hsa-miR-6830-5p hsa-miR-4314 hsa-miR-27b-3p hsa-miR-6512-3p hsa-let-7d-5p hsa-miR-3612 hsa-miR-6780a-3p hsa-miR-3911 hsa-miR-6768-5p hsa-miR-4649-5p hsa-miR-125b-5p hsa-miR-939-3p hsa-miR-3689c hsa-miR-4498 hsa-miR-7851-3p
hsa-miR-6722-3p hsa-miR-331-3p hsa-miR-7111-3p hsa-miR-487a-3p hsa-miR-4441 hsa-miR-4646-5p hsa-miR-20a-5p hsa-miR-222-3p hsa-miR-6780a-5p hsa-miR-6785-5p hsa-miR-7110-3p hsa-miR-105-5p hsa-miR-186-5p hsa-miR-6516-5p hsa-miR-1287-5p hsa-miR-1270 hsa-miR-1285-3p hsa-miR-4302 hsa-miR-6805-3p hsa-miR-6829-5p hsa-miR-146a-3p hsa-miR-6760-5p hsa-miR-6127 hsa-miR-3689d hsa-miR-4469
hsa-miR-455-3p hsa-miR-6499-3p hsa-let-7c-5p hsa-miR-30b-3p hsa-miR-423-5p hsa-miR-6787-3p hsa-miR-612 hsa-miR-7853-5p hsa-miR-6825-5p hsa-miR-4763-3p hsa-let-7b-5p hsa-miR-4738-3p hsa-miR-5002-3p hsa-miR-3187-5p hsa-miR-17-5p hsa-miR-4666a-5p hsa-miR-1827 hsa-miR-4434 hsa-miR-3166 hsa-miR-6852-5p hsa-miR-30a-5p hsa-miR-7112-5p hsa-miR-8485 hsa-miR-299-5p hsa-miR-6769b-3p
hsa-miR-5691 hsa-miR-6797-5p hsa-miR-6133 hsa-miR-762 hsa-miR-155-5p hsa-miR-204-3p hsa-miR-154-3p hsa-miR-1207-3p hsa-miR-6131 hsa-miR-7157-5p hsa-miR-6130 hsa-miR-6808-5p hsa-miR-1249-5p hsa-miR-498-5p hsa-miR-6851-5p hsa-miR-6893-5p hsa-miR-92a-3p hsa-miR-7847-3p hsa-miR-1253 hsa-miR-4785 hsa-miR-4725-3p hsa-miR-4728-5p hsa-miR-4756-5p hsa-miR-765 hsa-miR-4534
hsa-miR-4510 hsa-miR-6794-5p hsa-miR-6817-3p hsa-miR-6778-5p hsa-miR-4516 hsa-miR-4652-5p hsa-miR-1910-3p hsa-miR-670-3p hsa-miR-484 hsa-miR-26b-5p hsa-miR-338-3p hsa-miR-1226-3p hsa-miR-4656 hsa-miR-93-5p hsa-miR-6741-5p hsa-miR-376b-5p hsa-miR-519d-3p hsa-miR-1178-3p hsa-miR-7977 hsa-miR-4271 hsa-miR-149-3p hsa-miR-6729-5p hsa-miR-5194 hsa-miR-6885-3p hsa-miR-543
hsa-miR-3165 hsa-miR-6744-5p hsa-miR-1273h-5p hsa-miR-3192-5p hsa-miR-4789-3p hsa-miR-3191-3p hsa-miR-767-5p hsa-miR-6873-3p hsa-miR-7156-3p hsa-let-7e-5p hsa-miR-3135b hsa-miR-548aq-3p hsa-miR-5586-3p hsa-miR-601 hsa-miR-30d-5p hsa-miR-425-5p hsa-miR-4287 hsa-miR-4327 hsa-miR-20b-5p hsa-miR-342-3p hsa-miR-1909-3p hsa-miR-548j-3p hsa-miR-6786-5p hsa-miR-650 hsa-miR-6799-5p
hsa-miR-130b-5p hsa-miR-1-3p hsa-miR-493-3p hsa-miR-4675 hsa-miR-4458 hsa-miR-6810-5p hsa-miR-6779-5p hsa-miR-1343-3p hsa-miR-6849-3p hsa-miR-6780b-5p hsa-miR-5001-5p hsa-miR-367-3p hsa-miR-615-3p hsa-miR-32-5p hsa-miR-766-5p hsa-miR-4695-5p hsa-miR-620 hsa-miR-4668-5p hsa-miR-8056 hsa-miR-4723-3p hsa-miR-363-3p hsa-miR-4741 hsa-miR-19b-3p hsa-miR-6512-5p hsa-miR-6758-5p
hsa-let-7g-5p hsa-miR-378g hsa-miR-7154-3p hsa-miR-6781-5p hsa-miR-19a-3p hsa-miR-4710 hsa-miR-6881-3p hsa-miR-4252 hsa-miR-552-3p hsa-miR-4500 hsa-miR-4795-5p hsa-miR-548ah-3p hsa-miR-661 hsa-let-7i-5p hsa-miR-766-3p hsa-miR-3691-5p hsa-miR-4524b-3p hsa-miR-490-3p hsa-miR-4270 hsa-miR-1976 hsa-miR-6856-5p hsa-miR-8082 hsa-let-7f-5p hsa-miR-92b-3p hsa-miR-642a-5p
hsa-miR-6754-5p hsa-miR-1255a hsa-miR-30e-5p hsa-miR-199a-5p hsa-miR-4316 hsa-miR-5589-5p hsa-miR-3143 hsa-miR-6880-5p hsa-miR-4666b hsa-miR-7106-5p hsa-miR-940 hsa-miR-548am-3p hsa-miR-3620-5p hsa-miR-2276-5p hsa-miR-6861-5p hsa-let-7a-5p hsa-miR-4537 hsa-miR-3144-5p hsa-miR-3130-3p hsa-miR-4267 hsa-miR-4739 hsa-miR-7703 hsa-miR-3117-5p hsa-miR-6878-5p hsa-miR-196a-3p
hsa-miR-1184 hsa-miR-4486 hsa-miR-4793-3p hsa-miR-6831-5p hsa-miR-1233-5p hsa-miR-5694 hsa-miR-3124-3p hsa-miR-6883-5p hsa-miR-6511a-5p hsa-miR-193b-3p hsa-miR-6077 hsa-miR-6867-3p hsa-miR-6892-3p hsa-miR-3689b-3p hsa-miR-4310 hsa-miR-4802-5p hsa-miR-486-3p hsa-miR-548aj-3p hsa-miR-4451 hsa-miR-5011-3p hsa-miR-6129 hsa-miR-3202 hsa-miR-3689a-3p hsa-miR-6134 hsa-miR-4492
hsa-miR-103b hsa-miR-4709-3p hsa-miR-4753-3p hsa-miR-6716-5p hsa-miR-6742-3p hsa-miR-30b-5p hsa-miR-508-5p hsa-miR-6828-5p hsa-miR-4719 hsa-miR-8071 hsa-miR-3184-5p hsa-miR-6741-3p hsa-miR-5703 hsa-miR-1321 hsa-miR-5189-5p hsa-miR-6894-5p hsa-miR-3927-3p hsa-miR-199b-5p hsa-miR-214-3p hsa-miR-4752 hsa-miR-1307-5p hsa-miR-1255b-5p hsa-miR-6783-3p

microRNA set: semaphorin-plexin signaling pathway involved in axon guidance (GO:1902287)
